Set: abnormal follicle stimulating hormone level
Species: Mus musculus (genes given as human orthologs)
Database: Harmonizome dataset MPO Gene-Phenotype Associations
Description: anomalous concentration of the hormone that, in females, stimulates the graafian follicles of the ovary and assists in follicular maturation and the secretion of estradiol; in the male it stimulates the epithelium of the seminiferous tubules and is partly responsible for spermatogenesis (Mammalian Phenotype Ontology, MP_0003967)
Link: http://www.informatics.jax.org/searches/Phat.cgi?id=MP:0003967
Set type: phenotype
Association: gene-phenotype associations from phenotyping studies of knockout mice
Measurement: association by various assays depending on phenotype

Genes (60):
- ACVR2A (activin A receptor type 2A)
- ADRM1 (ADRM1 26S proteasome ubiquitin receptor)
- AFP (alpha fetoprotein)
- AMH (anti-Mullerian hormone)
- AR (androgen receptor)
- BCL2L2 (BCL2 like 2)
- CDK4 (cyclin dependent kinase 4)
- CDKN2D (cyclin dependent kinase inhibitor 2D)
- CGA (glycoprotein hormones, alpha polypeptide)
- CHST8 (carbohydrate sulfotransferase 8)
- CNR1 (cannabinoid receptor 1)
- CYP19A1 (cytochrome P450 family 19 subfamily A member 1)
- ESR1 (estrogen receptor 1)
- FANCL (FA complementation group L)
- FOXN1 (forkhead box N1)
- FOXO3 (forkhead box O3)
- FSHB (follicle stimulating hormone subunit beta)
- FSHR (follicle stimulating hormone receptor)
- GDF9 (growth differentiation factor 9)
- GNRH1 (gonadotropin releasing hormone 1)
- GNRHR (gonadotropin releasing hormone receptor)
- GPR3 (G protein-coupled receptor 3)
- INHA (inhibin subunit alpha)
- INHBA (inhibin subunit beta A)
- INHBB (inhibin subunit beta B)
- INSM1 (INSM transcriptional repressor 1)
- JUND (JunD proto-oncogene, AP-1 transcription factor subunit)
- KISS1 (KiSS-1 metastasis suppressor)
- KISS1R (KISS1 receptor)
- LEPR (leptin receptor)
- LHCGR (luteinizing hormone/choriogonadotropin receptor)
- LHX3 (LIM homeobox 3)
- LHX9 (LIM homeobox 9)
- LIN28A (lin-28 RNA binding posttranscriptional regulator A)
- NHLH2 (nescient helix-loop-helix 2)
- NOS1 (nitric oxide synthase 1)
- NPC1 (NPC intracellular cholesterol transporter 1)
- NPEPPS (aminopeptidase puromycin sensitive)
- NTRK2 (neurotrophic receptor tyrosine kinase 2)
- NUPR1 (nuclear protein 1, transcriptional regulator)
- PCYT1B (phosphate cytidylyltransferase 1B, choline)
- PGR (progesterone receptor)
- PITX2 (paired like homeodomain 2)
- PLK4 (polo like kinase 4)
- PRL (prolactin)
- PROKR2 (prokineticin receptor 2)
- PROP1 (PROP paired-like homeobox 1)
- PSEN1 (presenilin 1)
- PTDSS2 (phosphatidylserine synthase 2)
- PTGS2 (prostaglandin-endoperoxide synthase 2)
- SIRT1 (sirtuin 1)
- SIX5 (SIX homeobox 5)
- SOD1 (superoxide dismutase 1)
- SOX3 (SRY-box transcription factor 3)
- STUB1 (STIP1 homology and U-box containing protein 1)
- TAF4B (TATA-box binding protein associated factor 4b)
- UTP14C (UTP14C small subunit processome component)
- VDR (vitamin D receptor)
- VIP (vasoactive intestinal peptide)
- XPA (XPA, DNA damage recognition and repair factor)
